Structure: M.vrpaaapa
Species: Caenorhabditis elegans
Database: Alliance of Genome Resources curated wild-type expression
Description: Vulval muscle 2, of lineage M.vrpaaapa.
Identifier: WBbt:0004851
Parent terms: is a vm2

Genes expressed here (3):
- fbxl-4 (F-box domain-containing protein): (Nematoda Life Stage, in situ reporter) PMID:11997343
- mls-1 (T-box transcription factor mls-1): (Nematoda Life Stage, in situ reporter) PMID:11799068
- unc-53 (Adapter protein unc-53;Calponin-homology (CH) domain-containing protein): (Nematoda Life Stage, in situ reporter) PMID:12091307
